Organism: Homo sapiens
Source: Harmonizome dataset CCLE Cell Line Gene Mutation Profiles
Set type: cell line
Association: gene-cell line associations by mutation of gene in cell line
Measurement: gene mutation by hybrid capture sequencing

Genes (94):
- ADAM28 (ADAM metallopeptidase domain 28)
- ADAM29 (ADAM metallopeptidase domain 29)
- ADGRG4 (adhesion G protein-coupled receptor G4)
- AKAP12 (A-kinase anchoring protein 12)
- AKAP9 (A-kinase anchoring protein 9)
- ALPK2 (alpha kinase 2)
- ARID1A (AT-rich interaction domain 1A)
- BRD3 (bromodomain containing 3)
- CARD10 (caspase recruitment domain family member 10)
- CASP4 (caspase 4)
- CDH2 (cadherin 2)
- CDK11B (cyclin dependent kinase 11B)
- CEP43 (centrosomal protein 43)
- CLTCL1 (clathrin heavy chain like 1)
- CNTRL (centriolin)
- COL14A1 (collagen type XIV alpha 1 chain)
- CREB3L2 (cAMP responsive element binding protein 3 like 2)
- CSNK2A1 (casein kinase 2 alpha 1)
- CYB5R4 (cytochrome b5 reductase 4)
- DGKB (diacylglycerol kinase beta)
- DIP2C (DIP2 acetate--CoA ligase C (putative))
- DNAH8 (dynein axonemal heavy chain 8)
- EIF3A (eukaryotic translation initiation factor 3 subunit A)
- EIF4B (eukaryotic translation initiation factor 4B)
- EP300 (EP300 lysine acetyltransferase)
- EPHA7 (EPH receptor A7)
- FLI1 (Fli-1 proto-oncogene, ETS transcription factor)
- FMN2 (formin 2)
- FN1 (fibronectin 1)
- GAS7 (growth arrest specific 7)
- GRIA3 (glutamate ionotropic receptor AMPA type subunit 3)
- GRIN2A (glutamate ionotropic receptor NMDA type subunit 2A)
- GUCY2C (guanylate cyclase 2C)
- HECW1 (HECT, C2 and WW domain containing E3 ubiquitin protein ligase 1)
- HNF1A (HNF1 homeobox A)
- HSP90B1 (heat shock protein 90 beta family member 1)
- ILK (integrin linked kinase)
- ITGB6 (integrin subunit beta 6)
- JAG1 (jagged canonical Notch ligand 1)
- KDR (kinase insert domain receptor)
- KLK7 (kallikrein related peptidase 7)
- KRAS (KRas proto-oncogene, GTPase)
- LDHA (lactate dehydrogenase A)
- LRP2 (LDL receptor related protein 2)
- MAML2 (mastermind like transcriptional coactivator 2)
- MAML3 (mastermind like transcriptional coactivator 3)
- MAP2K1 (mitogen-activated protein kinase kinase 1)
- MAP3K1 (mitogen-activated protein kinase kinase kinase 1)
- MAP3K14 (mitogen-activated protein kinase kinase kinase 14)
- MAP3K4 (mitogen-activated protein kinase kinase kinase 4)
- MCM3AP-AS1 (MCM3AP antisense RNA 1)
- MECOM (MDS1 and EVI1 complex locus)
- MEF2A (myocyte enhancer factor 2A)
- MMP2 (matrix metallopeptidase 2)
- MSH3 (mutS homolog 3)
- MYH11 (myosin heavy chain 11)
- NBN (nibrin)
- NCAM1 (neural cell adhesion molecule 1)
- NCOA3 (nuclear receptor coactivator 3)
- NEK3 (NIMA related kinase 3)
- NIN (ninein)
- NPAP1 (nuclear pore associated protein 1)
- NPM1 (nucleophosmin 1)
- NPR1 (natriuretic peptide receptor 1)
- NR1H2 (nuclear receptor subfamily 1 group H member 2)
- NR2F1 (nuclear receptor subfamily 2 group F member 1)
- NUP210 (nucleoporin 210)
- NUTM1 (NUT midline carcinoma family member 1)
- PDE4DIP (phosphodiesterase 4D interacting protein)
- PIK3CA (phosphatidylinositol-4,5-bisphosphate 3-kinase catalytic subunit alpha)
- PRKCG (protein kinase C gamma)
- PRKD3 (protein kinase D3)
- PRKDC (protein kinase, DNA-activated, catalytic subunit)
- PSKH2 (protein serine kinase H2)
- PTK2 (protein tyrosine kinase 2)
- RAD21 (RAD21 cohesin complex component)
- ROBO2 (roundabout guidance receptor 2)
- ROCK2 (Rho associated coiled-coil containing protein kinase 2)
- RPTOR (regulatory associated protein of MTOR complex 1)
- SMURF2 (SMAD specific E3 ubiquitin protein ligase 2)
- SPEG (striated muscle enriched protein kinase)
- STK31 (serine/threonine kinase 31)
- TEC (tec protein tyrosine kinase)
- TIAM1 (TIAM Rac1 associated GEF 1)
- TMEM123 (transmembrane protein 123)
- TNFAIP3 (TNF alpha induced protein 3)
- TRIM33 (tripartite motif containing 33)
- TRPM7 (transient receptor potential cation channel subfamily M member 7)
- TRPS1 (transcriptional repressor GATA binding 1)
- TSSK2 (testis specific serine kinase 2)
- TTN (titin)
- VEGFC (vascular endothelial growth factor C)
- WEE2 (WEE2 oocyte meiosis inhibiting kinase)
- ZNF217 (zinc finger protein 217)

Set: NCIH460
